# absent type ii pneumocytes

Organism: Mus musculus (genes given as human orthologs)
Source: Harmonizome dataset MPO Gene-Phenotype Associations
Set type: phenotype
Association: gene-phenotype associations from phenotyping studies of knockout mice
Measurement: association by various assays depending on phenotype

absence of the granular and roughly cuboidal cells typically found at the alveolar-septal junction that modulate the fluid surrounding the alveolar epithelium by secreting and recycling surfactants, and also contribute to tissue repair and can differentiate after injury into a type I pneumocyte; type II cells cover a much smaller surface area than type I cells (less than 5 percent), but are much more numerous and contain lamellar bodies on the apical surface where surfactant is stored (Mammalian Phenotype Ontology, MP_0010812)

Genes (3):
LYZ, NKX2-1, TCF21

Link: http://www.informatics.jax.org/searches/Phat.cgi?id=MP:0010812
